SMCO3 (Homo sapiens): relations recorded in curated interaction databases

SMCO3 interacts with ATF1 (BioGRID) [PMID 28514442]; FUS (IntAct/BioGRID) [PMID 28514442]; MAPK9 (IntAct/BioGRID) [PMID 25416956, 32296183]; PPP2CA (IntAct/BioGRID) [PMID 28330616]; PSMA6 (IntAct/BioGRID) [PMID 32296183]; STN1 (IntAct/BioGRID) [PMID 26186194, 28514442, 33961781]; TRIM39 (IntAct/BioGRID) [PMID 25416956].